cell proliferation in midbrain
Danio rerio, FishEnrichr library Phenotype GeneRIF Predicted zscore

Set type: genes predicted for the term from their co-expression with genes already linked to it

Genes (66):
apela, asb11, bhlhe22, cacna1aa, ccdc136b, ccnd1, cdkn1bb, clstn1, cntn1b, col9a1b, cplx2a, crhb, cxcr4a, ddx39ab, dkc1, dmrta2, dvl2, egf, elavl1a, eno2, entpd5a, etv4, etv5b, ezh2, fabp7a,
fbl, fezf2, foxi1, fzd7b, gdf3, gja1b, hdac1, her7, id1, ihhb, leo1, mbpa, mespbb, mgp, mkxa, ndrg4, nipblb, npy, nxph1, oxt, pbx4, pnn, pnrc2, pou5f3, rac1a,
rasl11b, s100b, shhb, six3b, slc1a2b, slc43a1a, snap25a, snu13b, snw1, sox11b, sox3, stm, tbx16, tbxta, vox, vrtn
